FER1L5 (Homo sapiens): relations recorded in curated interaction databases

FER1L5 interacts with DDX39A (BioGRID) [PMID 32393512]; H1-4 (IntAct/BioGRID) [PMID 30021884]; NR3C1 (BioGRID) [PMID 31182584].